curcumin
Homo sapiens, DSigDB

Evidence: PubChem bioassay activity

Targets (70):
- ABHD5 (abhydrolase domain containing 5, lysophosphatidic acid acyltransferase): IC50 9.167 uM
- ALDH1A1 (aldehyde dehydrogenase 1 family member A1): Potency 8.9125 uM; Potency 28.1838 uM
- ALPL (alkaline phosphatase, biomineralization associated)
- APLNR (apelin receptor)
- AR (androgen receptor): Potency 13.769 uM; Potency 26.6032 uM
- ATG4B (autophagy related 4B cysteine peptidase)
- AVPR1A (arginine vasopressin receptor 1A)
- BAZ2B (bromodomain adjacent to zinc finger domain 2B): Potency 39.8107 uM
- CACNA1H (calcium voltage-gated channel subunit alpha1 H)
- CBR3 (carbonyl reductase 3)
- CCR6 (C-C motif chemokine receptor 6)
- CHRM1 (cholinergic receptor muscarinic 1)
- CLK3 (CDC like kinase 3)
- CRHBP (corticotropin releasing hormone binding protein)
- CRHR2 (corticotropin releasing hormone receptor 2)
- CSNK1G1 (casein kinase 1 gamma 1)
- CSNK1G2 (casein kinase 1 gamma 2)
- CYP19A1 (cytochrome P450 family 19 subfamily A member 1): Potency 48.8542 uM
- CYP3A4 (cytochrome P450 family 3 subfamily A member 4): Potency 12.5893 uM
- DRD1 (dopamine receptor D1)
- DRD2 (dopamine receptor D2)
- ESR1 (estrogen receptor 1): Potency 23.7101 uM
- ESR2 (estrogen receptor 2)
- GEM (GTP binding protein overexpressed in skeletal muscle)
- GMNN (geminin DNA replication inhibitor): Potency 11.5821 uM; Potency 18.3564 uM; Potency 25.929 uM
- GNA15 (G protein subunit alpha 15)
- HCRTR1 (hypocretin receptor 1)
- HPGD (15-hydroxyprostaglandin dehydrogenase): Potency 14.1254 uM
- HSPB1 (heat shock protein family B (small) member 1): Potency 24.7035 uM; Ratio Potency (uM) 29.9289 uM
- IDE (insulin degrading enzyme)
- IL1B (interleukin 1 beta)
- KCNH2 (potassium voltage-gated channel subfamily H member 2): Potency 3.1623 uM
- MAP4K2 (mitogen-activated protein kinase kinase kinase kinase 2)
- MAPK1 (mitogen-activated protein kinase 1): Potency 31.6228 uM
- MAPT (microtubule associated protein tau): Potency 3.5481 uM
- MCL1 (MCL1 apoptosis regulator, BCL2 family member)
- MCOLN1 (mucolipin TRP cation channel 1)
- MDM2 (MDM2 proto-oncogene)
- MDM4 (MDM4 regulator of p53)
- MMP13 (matrix metallopeptidase 13)
- MRGPRX1 (MAS related GPR family member X1)
- NFE2L2 (NFE2 like bZIP transcription factor 2): Ratio Potency (uM) 8.68764 uM; Potency 21.1317 uM; Potency 25.9185 uM
- NFKB1 (nuclear factor kappa B subunit 1)
- NOD2 (nucleotide binding oligomerization domain containing 2)
- NR3C1 (nuclear receptor subfamily 3 group C member 1): Potency 23.9145 uM
- OXTR (oxytocin receptor)
- PAFAH1B3 (platelet activating factor acetylhydrolase 1b catalytic subunit 3)
- PAK4 (p21 (RAC1) activated kinase 4)
- PIM1 (Pim-1 proto-oncogene, serine/threonine kinase)
- PIM2 (Pim-2 proto-oncogene, serine/threonine kinase)
- PLIN1 (perilipin 1): IC50 9.167 uM
- PLIN5 (perilipin 5)
- PPARG (peroxisome proliferator activated receptor gamma): Ratio Potency (uM) 9.52052 uM; Ratio Potency (uM) 23.9145 uM
- PTGER2 (prostaglandin E receptor 2)
- RAC3 (Rac family small GTPase 3)
- RELA (RELA proto-oncogene, NF-kB subunit)
- RIPK2 (receptor interacting serine/threonine kinase 2)
- SLK (STE20 like kinase)
- STK33 (serine/threonine kinase 33)
- TAAR1 (trace amine associated receptor 1)
- TDP1 (tyrosyl-DNA phosphodiesterase 1): Potency 7.3078 uM; Potency 7.9433 uM; Potency 9.4411 uM; Potency 13.3359 uM
- TLR4 (toll like receptor 4)
- TLR9 (toll like receptor 9): IC50 8.362 uM
- TNNC1 (troponin C1, slow skeletal and cardiac type)
- TNNI3 (troponin I3, cardiac type)
- TNNT2 (troponin T2, cardiac type)
- TRHR (thyrotropin releasing hormone receptor)
- USP1 (ubiquitin specific peptidase 1): Potency 12.5893 uM
- VDR (vitamin D receptor): Potency 44.6684 uM
- YWHAB (tyrosine 3-monooxygenase/tryptophan 5-monooxygenase activation protein beta)
